Gene list: Abnormal Corticospinal Tract Morphology MP:0002878
Species: Mus musculus
Database: Enrichr library MGI Mammalian Phenotype Level 4 2024
Set type: genes associated with a phenotype
Resource: http://www.informatics.jax.org/

Genes (13):
Dcc, Als2, Atl1, Bhlhe22, Chn1, Efnb3, Epha4, Hspd1, L1cam, Ntn1, Sod1, THUMPD3-AS1, Unc5c
